# enriched for TF motif TNCATNTCCYR (M232)

Organism: Homo sapiens
Source: Blood transcription modules (Li and others, 2014)

Genes (13):
ELP4, GTF2H1, HDDC3, HSD17B4, MEN1, PDE6D, RAD50, RAD51C, SMARCAL1, TBCK, TCHP, TTC1, VPS41
